Organism: Homo sapiens
Source: KEA3, Cheng.KSIN library
Content: kinase-substrate interactions compiled by Cheng and colleagues

Substrates (20):
ADRB2, ANKS1A, ASAP2, ASAP3, BMX, CAMK2A, EIF4H, ENO1, GNA12, HLCS, PINX1, PQBP1, RGCC, SNCA, SRXN1, TBC1D22A, TNF, TP53, TRIP10, ZYX

Kinase: GRK5 (G protein-coupled receptor kinase 5)
